Organism: Homo sapiens
Source: miEAA, NPInter mature

microRNAs (15):
- hsa-miR-129-2-3p
- hsa-miR-129-5p
- hsa-miR-185-3p
- hsa-miR-208a-3p
- hsa-miR-208b-3p
- hsa-miR-296-3p
- hsa-miR-339-5p
- hsa-miR-34a-3p
- hsa-miR-34c-5p
- hsa-miR-449a
- hsa-miR-449b-3p
- hsa-miR-499a-3p
- hsa-miR-532-3p
- hsa-miR-613
- hsa-miR-665

microRNA set: CAMTA2
